Other glycan degradation
Drosophila melanogaster, FlyEnrichr library KEGG 2019

Set type: genes taking part in a curated pathway

Genes (22):
- Ect3 (Ectoderm-expressed 3)
- CG7985 (uncharacterized protein)
- CG10474 (uncharacterized protein)
- LManIV (Lysosomal alpha-mannosidase IV)
- LManII (Lysosomal alpha-mannosidase II)
- ENGase (Endo-beta-N-acetylglucosaminidase)
- CG4372 (uncharacterized protein)
- Gba1a (Glucocerebrosidase 1a)
- Fuca (alpha-L-fucosidase)
- CG1827 (uncharacterized protein)
- LManI (Lysosomal alpha-mannosidase I)
- CG33090 (uncharacterized protein)
- beta-Man (beta-Mannosidase)
- fdl (fused lobes)
- Gal (beta galactosidase)
- LManIII (Lysosomal alpha-mannosidase III)
- LManV (Lysosomal alpha-mannosidase V)
- Hexo1 (Hexosaminidase 1)
- Hexo2 (Hexosaminidase 2)
- Gba1b (Glucocerebrosidase 1b)
- LManVI (Lysosomal alpha-mannosidase VI)
- alpha-Man-IIb (alpha-Mannosidase class II b)
